CAMK1D (calcium/calmodulin dependent protein kinase ID)
Homo sapiens, KEA3, PhosD.All library

Content: substrates predicted by PhosD

Predicted substrates (39):
AKT1 ANK3 ARHGEF6 ARHGEF7 ASB14 ASB17 DAB2 DAZ1 DAZL DOCK9 ECT2 ELAVL1 EPB41 EPB41L5 EWSR1 GIT2 IRF7 IRS1 LEMD3 LRRK2 MCM3AP MDC1 NFIC NOTCH1 NOTCH4
PABPC1 PHB1 PPP1R12C PSPC1 RANBP3 SMAD1 SMAD2 SMAD3 SMAD4 SMAD5 SNRNP70 SPTBN1 U2AF2 VAV2
